Transcription factor: PAX6 (paired box 6)
Species: Homo sapiens
Database: ChEA3 tissue library, heart
Content: genes co-expressed with the factor in samples of this tissue

Co-expressed genes (300):
IER3IP1, C1D, B3GAT2, SNRNP27, SPAG8, CRIPT, METTL5, ZCCHC10, CCN6, RBIS, KMO, PFDN4, SNRPB2, RPL17-C18orf32, C1orf56, NUDT17, FRG1, CCDC152, AMZ2P1, RP11-468E2.2, NSA2, UBL3, SUB1, MMACHC, FSCN3,
DDTL, LDLRAD2, CNTD1, CLEC1B, ATP6V1C2, RNASEK-C17orf49, TTC22, BRF2, CENATAC, COMMD6, PRICKLE4, NACA4P, RPL23AP57, GATC, SH2D7, EIF5AL1, RP11-350G24.2, ANAPC10, GTPBP8, CIMIP2A, P2RX5-TAX1BP3, RP11-290O12.1, CCDC74BP1, RPA3, PPP2R5E,
SNRPG, RP11-758I14.3, RSPH9, GPR83, DEGS2, C5orf63, AC009245.3, GTF2IRD1P1, RP11-312J18.5, NCR1, RP11-356M20.2, MTATP8P1, POMP, HPCA, CATSPERH, HOXA13, PDGFA, IMMP2L, EIF2S2P3, POU5F1B, B3GNT4, AP000568.2, HMGN1P38, TBCA, HPGD,
CLDN10, PET100, RPL23AP31, CIMAP3, NR1I3, RPS23, EGFL8, CAPN12, SREK1IP1, SNX22, CLTRN, CHMP5, RPL34, XCL1, RAD9A, TFAP2A, CTD-2192J16.22, P2RY11, FOXP3, DIMT1, RSPO2, KCNMB3, GPR37L1, RAB11A, CNIH4,
RP11-341N2.5, APOC1P1, CMC1, RPLP1, RPS14, PITX1, LSM8, CLUL1, BOLA2, GS1-309P15.4, ZCRB1, RTRAF, SLC19A1, CCNI2, SYCE1L, CLDN22, BBIP1, FOXQ1, RPS27A, MED15P9, CYB5A, S100Z, RP1-296G17.3, CYP2R1, RPS28,
ERN2, NEUROD1, SYCP3, GS1-393G12.13, PABPC3, TMEM220, RPL37A, CETN3, CXCL14, RPL35A, RPL23AP61, SERF1A, GTF2H5, PERP, RPSAP48, KLLN, VCF2, EME1, RPL36A, PABPC4L, RP11-179A10.2, CRH, PTRHD1, RP11-561B11.2, TMEM223,
DORIP1, CWC27, RPL31P11, SYF2, TXNDC17, RP11-529J17.3, SMAP1, SLC30A8, PLD4, GCC1, MED7, SMNDC1, RPL10AP6, NAP1L1P3, ZBED2, EGFL6, DOC2A, RP11-367E12.4, GLCCI1, RPS26, PDZD7, RP5-928E24.4, ATP12A, RPS2P7, SMCO3,
BEX5, TOMM7, FAM133DP, CST4, RPL23AP38, TMA16, RPS19, MZT1, ACOT13, SKA2, PSMC1P10, DLX5, SEM1, UQCC6, CABP7, KBTBD3, CMTM7, RWDD1, PHYKPL, NEUROD2, RPL38, OXGR1, NECAB1, NKAIN4, TFB1M,
NLRP8, GPR87, TMA7, DPP10, MRPS33, SNRPF, SNX6P1, RPL31, TVP23A, RPL37, ZNF736P9Y, GRIN3B, SPDYA, TMEM229A, RP11-435I10.4, IL18BP, ARSG, GPR62, SPTSSA, RP11-112J1.1, GGACT, FIMP1, SETD6, RPL12P13, ATP23,
PRAC1, TRMT112, DEFA6, PIN4, CISD2, RPL21P134, CTB-96E2.2, KCMF1, EPSTI1, CAMLG, TRMT10C, CALML4, TPD52, ZNF706, DAQB-143M3.10, ATG12, SRP14, CNOT7, MIF4GD, CHMP2B, RP11-38O23.4, TOMM22, ZNF428, DNAJC25, PPP3CA,
LYRM4, RP11-315D16.2, FBXO11, MCMDC2, DMRT1, CTC-479C5.12, EBAG9, CLIC2, RP1-292B18.1, SUPT3H, SPATS2L, AJAP1, RP11-345J4.5, FRG1DP, RNF39, CYRIB, AL928654.7, HOXD11, CASKIN1, XXBAC-BCX105D18.9, NUFIP1, PROSER2, TOMM20L, CENPW, MGST2,
SLC4A5, PRRG3, ARL5A, RAB12, CAAP1, FGF23, HMGB1P5, ACOT4, RP11-804M7.1, AK6, RPS2P55, S100A14, ISCA2, UNC93A, RP11-324H7.1, CTSE, CENPQ, XAGE2, LCMT2, SST, MRPS18C, ARL3, TTF1, CCDC59, TREH
